Organism: Homo sapiens
Source: Probes & Drugs

Targets (7):
- HTR1A (5-hydroxytryptamine receptor 1A): cellular pActivity 5.77
- HTR1D (5-hydroxytryptamine receptor 1D): cellular pActivity 5.44
- HTR2A (5-hydroxytryptamine receptor 2A): cellular pActivity 5.93
- HTR2C (5-hydroxytryptamine receptor 2C): cellular pActivity 6.18
- HTR3A (5-hydroxytryptamine receptor 3A): biochemical pActivity 5.98
- HTR5A (5-hydroxytryptamine receptor 5A): cellular pActivity 7.0
- HTR7 (5-hydroxytryptamine receptor 7): cellular pActivity 6.1

Compound: PD182531
